# negative regulation of smooth muscle contraction

Organism: Rattus norvegicus
Source: Gene Ontology annotations
Aspect: biological process
Evidence codes: IEA electronic annotation; IMP mutant phenotype; ISO sequence orthology; ISS sequence or structural similarity

Any process that stops, prevents, or reduces the frequency, rate or extent of smooth muscle contraction.

Genes annotated directly (10):
- Irag1 (inositol 1,4,5-triphosphate receptor associated 1): acts upstream of or within, ISO
- Ptger2 (prostaglandin E receptor 2): involved in, IMP PMID:20180098
- Calca (calcitonin-related polypeptide alpha): acts upstream of or within, ISO | involved in, IMP PMID:11230364
- Adrb2 (adrenoceptor beta 2): acts upstream of or within, ISO
- Kcnma1 (potassium calcium-activated channel subfamily M alpha 1): involved in, IEA
- Prkg1 (protein kinase cGMP-dependent 1): acts upstream of or within, ISO
- Calcrl (calcitonin receptor like receptor): involved in, IMP PMID:17363466
- Ptgs2 (prostaglandin-endoperoxide synthase 2): involved in, IMP PMID:21051526
- Adrb1 (adrenoceptor beta 1): involved in, IMP PMID:18306009
- Adrb3 (adrenoceptor beta 3): involved in, ISS; IEA; ISO

Further genes annotated to more specific terms (20):
Sod1 Adra2a Ptger3 Dock5 Stub1 Ptger4 Ins2 Rgs2 Trpc1 Gucy1a1 AABR07006724.1 C3 Dock4 Pgr Adra2c Trpv4 Mir153 Adora2b Arhgap42 Bdkrb1

Identifier: GO:0045986
Synonyms: down regulation of smooth muscle contraction; down-regulation of smooth muscle contraction; downregulation of smooth muscle contraction
Parent terms: is a regulation of smooth muscle contraction; is a negative regulation of muscle contraction
Regulates: negatively regulates smooth muscle contraction
Child terms with annotated genes: smooth muscle relaxation of the bladder outlet (2); relaxation of vascular associated smooth muscle (12); negative regulation of uterine smooth muscle contraction (2); negative regulation of gastro-intestinal system smooth muscle contraction (3); negative regulation of vascular associated smooth muscle contraction (5)
